Set: ZNF622
Species: Homo sapiens
Database: Enrichr library huMAP
Set type: proteins that physically interact with the named protein or belong to its complex
Resource: http://proteincomplexes.org/

Genes (22):
- DDX47 (DEAD-box helicase 47)
- G3BP1 (G3BP stress granule assembly factor 1)
- MRTO4 (MRT4 homolog, ribosome maturation factor)
- NPM3 (nucleophosmin/nucleoplasmin 3)
- RPL10 (ribosomal protein L10)
- RPL11 (ribosomal protein L11)
- RPL13 (ribosomal protein L13)
- RPL14 (ribosomal protein L14)
- RPL27A (ribosomal protein L27a)
- RPL3 (ribosomal protein L3)
- RPS15 (ribosomal protein S15)
- RPS15A (ribosomal protein S15a)
- RPS20 (ribosomal protein S20)
- RPS25 (ribosomal protein S25)
- RPS27 (ribosomal protein S27)
- RPS3 (ribosomal protein S3)
- RPS4X (ribosomal protein S4 X-linked)
- RPS5 (ribosomal protein S5)
- RPS8 (ribosomal protein S8)
- RRS1 (regulator of ribosome synthesis 1)
- RTCB (RNA 2',3'-cyclic phosphate and 5'-OH ligase)
- SND1 (staphylococcal nuclease and tudor domain containing 1)
